microRNA set: SEC24A
Species: Homo sapiens
Database: miEAA, NPInter mature

microRNAs (26):
hsa-miR-103a-2-5p, hsa-miR-1206, hsa-miR-1227-3p, hsa-miR-1251-5p, hsa-miR-125b-5p, hsa-miR-1272, hsa-miR-141-3p, hsa-miR-145-3p, hsa-miR-187-3p, hsa-miR-200a-3p, hsa-miR-2052, hsa-miR-2053, hsa-miR-302f, hsa-miR-30a-3p, hsa-miR-30b-3p, hsa-miR-30c-1-3p, hsa-miR-30d-3p, hsa-miR-30e-3p, hsa-miR-374a-3p, hsa-miR-374b-3p, hsa-miR-455-3p, hsa-miR-508-3p, hsa-miR-568, hsa-miR-583, hsa-miR-603,
hsa-miR-646
